Organism: Homo sapiens
Source: Harmonizome dataset HMDB Metabolites of Enzymes
Set type: metabolite
Association: protein-metabolite associations by manual literature curation
Measurement: association by literature curation

Genes (34):
- APOA1 (apolipoprotein A1)
- APOA4 (apolipoprotein A4)
- APOA5 (apolipoprotein A5)
- APOB (apolipoprotein B)
- APOC3 (apolipoprotein C3)
- APOE (apolipoprotein E)
- CD36 (CD36 molecule (CD36 blood group))
- CEL (carboxyl ester lipase)
- CES1 (carboxylesterase 1)
- CETP (cholesteryl ester transfer protein)
- CPT1A (carnitine palmitoyltransferase 1A)
- CPT1B (carnitine palmitoyltransferase 1B)
- CPT2 (carnitine palmitoyltransferase 2)
- DGAT1 (diacylglycerol O-acyltransferase 1)
- DGAT2 (diacylglycerol O-acyltransferase 2)
- LIPA (lipase A, lysosomal acid type)
- LIPC (lipase C, hepatic type)
- LIPE (lipase E, hormone sensitive type)
- LIPF (lipase F, gastric type)
- LIPG (lipase G, endothelial type)
- LPL (lipoprotein lipase)
- MGLL (monoglyceride lipase)
- MOGAT1 (monoacylglycerol O-acyltransferase 1)
- MOGAT2 (monoacylglycerol O-acyltransferase 2)
- MOGAT3 (monoacylglycerol O-acyltransferase 3)
- MTTP (microsomal triglyceride transfer protein)
- P4HB (prolyl 4-hydroxylase subunit beta)
- PLB1 (phospholipase B1)
- PNLIP (pancreatic lipase)
- PNLIPRP1 (pancreatic lipase related protein 1)
- PNLIPRP2 (pancreatic lipase related protein 2 (gene/pseudogene))
- PNPLA3 (patatin like domain 3, 1-acylglycerol-3-phosphate O-acyltransferase)
- PNPLA4 (patatin like domain 4, phospholipase and triacylglycerol lipase)
- SLC27A1 (solute carrier family 27 member 1)

Gene set: TG(24:0/22:6(4Z,7Z,10Z,13Z,16Z,19Z)/20:5(5Z,8Z,11Z,14Z,17Z))
Link: http://www.hmdb.ca/metabolites/HMDB47697
